Transcription factor: ATF1 (activating transcription factor 1)
Species: Homo sapiens
Database: ChEA3 tissue library, breast
Content: genes co-expressed with the factor in samples of this tissue

Co-expressed genes (300):
SMIM15 ASNSD1 PRELID3B TBK1 RPE MMADHC RAN MAIP1 PRIM1 MNAT1 ALKBH1 NOL11 TMX1 DPM1 EIF2S1 NRAS NIF3L1 C3orf38 GSKIP SKA2 THOC7 BCAS2 MAPK6 NEDD1 RPAP3
SNRPE VTA1 TRUB1 MRPL19 PSMA4 NUDT21 GNPNAT1 ZFP1 BRMS1L CHCHD3 VBP1 LARP4 CENPN RAB5A RAD23B SETD3 DEPDC1B GON7 PLK4 TSN ENOPH1 NBN TXNDC9 PSMD10 TWF1
E2F6 EIF3E NUDCD1 AP1AR RFC3 METTL18 UBA2 TATDN1 THAP1 DCAF13 ATP5PB PSMC6 LYSET POLE3 SNX4 COIL DNAAF2 OTUD6B ZBTB2 NUP54 RUMY4 XRCC5 CACYBP ASF1A HNRNPC
GOLGA5 BAG5 XPOT SOCS4 COMMD10 HAT1 PSMD14 RNF6 PSMD12 ZBTB6 DHX9 DBF4 ZDHHC20 PI4K2B SIKE1 TADA1 VRK1 STAG1 GTF2A1 DCLRE1B SET SRSF1 CCDC59 BTF3L4P2 KARS1
HMGN1 INTS14 XRCC4 RSL24D1 SENP1 CSDE1 TOPBP1 HNRNPLL AP4E1 ERH RAD54B PFDN4 YEATS4 IDE TFAM POC5 CAND1 XRN2 ARPP19 LRR1 PTGES3 LEO1 PAPOLA MICU2 HSPA14
POLR3F TAF7 ARFIP1 RACGAP1 MRPL9 EMC2 WDR43 EIF4B GHITM THAP10 BOD1 CCT4 GLRX2 SF3B6 TLK2 AZIN1 TMEM38B NPM1 NANP H2AZ1 LIN54 MIER3 ALG10 MED7 LYSMD3
COQ2 COX7A2L MRPL50 G2E3 ZBED8 TMOD3 SNX6 PDCL3 EIF5 CHMP2B NAA50 PSMC2 NUFIP1 PPAT PRMT6 ZNF410 PARPBP TDG AAGAB ORC5 HNRNPF SUMO1 RBM27 AGGF1 CDC26
TRMT5 SUMO3 CDK2 ATPSCKMT TRIM37 CDC23 KANSL2 PPP4R2 RAD17 TRMT10A HNRNPK EEF1B2 HSPA9 C6orf120 RRN3 HMGB2 GRSF1 SLC25A24 CCT5 PRC1 SKA3 RNF2 ZNF146 TIMM9 ENOX2
LRPPRC CHUK MAD2L1 UBE2E1 SAE1 SNX2 ASB7 CEP15 MASTL WDHD1 ESD ZUP1 COPS4 RBM8A OSGIN2 CNBP CHCHD4 NUCKS1 PDIK1L FASTKD3 USP10 HNRNPR CNOT8 BLM RPL26L1
RNF139 GDI2 RP11-423H2.1 CMTR2 SSB BBS10 AURKA EAPP PSPC1 RPS6KB1 CYB5B PSMD6 MTHFD2 PSMA6 MTIF2 PRPSAP2 ZNF627 PCMT1 RPL30 ZNF572 PDCD2 RP11-73M18.2 PPP6C TOP2B SMG8
KNSTRN SHLD3 TTK CDKN3 SLC25A15 ANKRD18EP HSPD1 PAIP1 SARNP SCFD1 SRBD1 RPP40 RAB22A SPOPL ACBD5 TRIAP1 CTCF CENPH POLR3C TMEM184C PSMA5 MSL3B GNA13 DDX20 BZW1
MZT1 UTP18 STYX MRPS31P4 TMEM183A TAF11 RTF2 UNG ZCCHC10 GPHRB RPS3A RP11-717K11.2 MRPS35 ARHGAP11A CCNA2 TDP1 SRP54 TASP1 CRNKL1 SP3 DARS2 MIS12 RBM45 ABITRAM TAF1B
